Organism: Mus musculus
Source: TFLink, small- and large-scale evidence

Targets (1):
- Sox9 (SRY (sex determining region Y)-box 9)

Transcription factor: Arid5b (AT-rich interaction domain 5B)
